Keratosis follicularis spinulosa decalvans
Homo sapiens, Enrichr library Rare Diseases AutoRIF ARCHS4 Predictions

Set type: genes associated with a disease
Resource: https://amp.pharm.mssm.edu/geneshot/

Genes (200):
SDC1 APH1A DNM2 ABCC1 KIFC3 ANO6 NPLOC4 NUCB1 CAPN2 LRRC59 STEAP3 TMEM127 SNX33 SNX9 PHLDA3 TNFRSF12A GAA MVP KRT16P6 EHD4 CTNNA1 LRP1 INPPL1 GNS EIF4G1
ARHGAP10 SZRD1 AKT1 RER1 MYO1C SEC61A1 CAPG CTSA ITPRIPL2 SRXN1 PXN RPN1 MYH9 PI4K2A SHC1 NOMO2 FHOD1 LRP10 P4HB F11R RNH1 TFE3 PACSIN2 TGFBR2 NTF4
SLC39A7 COLGALT1 GPR107 RHOC PXDC1 JCAD SUPT6H ACTN1 GBA1 HM13 TMEM214 VCL CD81 APLP2 TSPAN4 TMED9 OSMR TUBB6 MGAT1 MYL9 ITGB1 ARHGAP31 NOP9 UPF1 ESYT1
ALS2CL COL16A1 MAPKAPK2 SERPINH1 UBTD1 CTSD COL4A4 RRBP1 COL5A1 SLC16A3 CTSB B4GALT1 ANXA11 EHD2 TAGLN2 MOGS SLC39A13 MMP14 ACP2 SMTN SLC4A2 CAST NOTCH2 LAMB1 RAB5C
FLNB TPM4 ZDHHC7 H6PD PLXNB2 CAVIN1 S100A11 CAPN1 SDF4 BCAP31 SURF4 ESYT2 SRPRA NIBAN2 LAMB2 PARVA ACTN4 SH3PXD2A SPSB1 AC079776.4 TNS1 TBC1D2 RRAS NOMO1 ADAM15
TBC1D2B FN1 EPAS1 BMP1 ABL1 WDR81 PLOD1 SLC38A10 SLC12A4 WDR1 SQSTM1 LMNA PIEZO1 MYO1E PLXND1 PVR SDC4 GALNT2 INF2 ZDHHC5 FURIN FSTL3 RP11-692M12.5 MYOF CTNND1
TAX1BP3 CHPF2 EXT2 LTBP2 GANAB ADAM9 MAN2B1 CSRP1 GALNT10 HDLBP BLTP2 ENG COPG1 FLII ISY1-RAB43 CAPZB CNOT12 LGALS1 GRN STOM TNS3 NDST1 MAN1B1 LAMC1 CERS2
TMBIM1 CD151 CAPNS1 LAMP1 KIF1C CRTAP TLN1 KANK2 NFE2L1 MAP3K6 TRAM1 TPD52L2 SLC4A11 KIRREL1 FLNA IL13RA1 SSX5 LASP1 CTSZ TNFRSF1A ITGB5 HEXB HEG1 TINAGL1 CYFIP1
